Organism: Homo sapiens
Source: miEAA, NPInter mature

microRNAs (2):
- hsa-miR-145-3p
- hsa-miR-5195-3p

microRNA set: CTC-534A2.2
